Phenotype: Aplasia of the inferior half of the cerebellar vermis
Species: Homo sapiens
Database: Human Phenotype Ontology gene annotations
Identifier: HP:0007063
Synonyms: Absent inferior half of the cerebellar vermis
Parent terms: is a Aplasia/Hypoplasia of the cerebellar vermis

Genes with this phenotype in their diseases (3):
- EXOC3L2 (exocyst complex component 3 like 2): brain malformation renal syndrome (OMIM:620943, 1/1)
- LARGE1 (LARGE xylosyl- and glucuronyltransferase 1): muscular dystrophy-dystroglycanopathy (congenital with brain and eye anomalies), type A6 (OMIM:613154, 2/2)
- WDR81 (WD repeat domain 81): cerebellar ataxia, impaired intellectual development, and dysequilibrium syndrome 2 (OMIM:610185)
